Transcription factor: ZSCAN29 (zinc finger and SCAN domain containing 29)
Species: Homo sapiens
Database: ChEA3 tissue library, cervix
Content: genes co-expressed with the factor in samples of this tissue

Co-expressed genes (300):
FBXL4, SETD6, NAA25, TARBP1, MLH3, ZBTB37, RP11-114F3.5, PARP6, WDR11, SCML2, SLC25A36, DGKE, RP11-175P13.3, AHCTF1, REV1, TSEN2, RP11-1070B7.3, ALG10B, WDR35, NR2C1, BTAF1, HEATR1, CEP295, ATR, KNTC1,
CCT6A2P, SPIN3, U2SURP, SEMA6D, ZXDA, CREBZF, KIAA0753, FAN1, CRYZP1, CH17-258A22.4, PTCD3, DCAF13P3, SCML1, ZNF641, PRTG, ZNF621, RCOR3, RGPD8, TTC14, OTUD3, RP11-210N13.1, DNM1L, ZBED5, TTC17, SCO1,
FNBP4, TCERG1, POLQ, RNF169, PRPF39, ANAPC5, TUT4, PHF3, ZNF248, HSPA8P19, ZC3H11A, FAM156A, PMS2, ZNF623, NEU3, CHML, LIG3, ANAPC1, ASB14, SPICE1, ZNF507, CEP350, ACKR4, PIK3C2A, RANBP2,
KCTD9P1, ZKSCAN8, RP11-737O24.3, FANCB, MRE11, GNL3, RP11-30L15.4, ATAD1, CCT6A3P, IQCB1, NR2C2, HPS4, PRR14L, PLEKHA8, CPLANE1, XPO5, SLC11A2, PHB1P9, RP11-568G11.4, TEX56P, TRIM33, DMTF1, PTCD2, MGA, SHPRH,
AKAP10, KLHL15, TRAF5, EZH1, TTC19, NUDT13, SMCHD1, RP11-192M23.1, AC064850.4, ATAD5, MPHOSPH9, SLC4A7, TAS2R14, GCFC2, RMP64, RP11-107K17.2, RP11-619A10.1, TRPM7, OR7E162P, DMD, WDR33, RP11-325L12.5, UBE2G2, ZNF451, PUS7L,
DDX17, ZDBF2, DNAJC16, TAS2R15P, FRA10AC1, SREK1, TAS2R31, SENP6, AP4E1, RP11-475E11.2, POGK, RP11-578F21.1, NFXL1, HSPBAP1, GOLGA2P5, TRIM27, TAS2R50, SACS, CCDC14, BDP1, RNF19A, ZNF740, ARID2, ZBTB24, EIF4A2,
AC011330.5, ZYG11A, CLHC1, SCAF11, RP11-123N4.4, BIRC6, ZNF239, SLC38A1, ZC3HAV1L, PMS1, DNA2, PAXBP1, HNRNPH1, PCNX1, ZNF695, ZGRF1, NOL8, EIF3FP1, PRP4K, SETD2, TAS2R3, TXLNG, RP11-203I2.2, CHD6, VPS13A,
PTPN4, CSGALNACT1, OSGEP, RP11-493E3.1, MTBP, ANKRD61, RBM12B, NUFIP2, GGNBP2, XPO4, TAF1D, BRCA1, S100PBP, MTR, JMY, OGA, MAT2A, UTP25, GOLGA8B, KLHL11, BRWD1, GREB1L, MCM8, ZNF207, THOC1,
CEP97, RIF1, ALPK2, PAN2, AC092881.1, SPG11, CDCA7, HERC2P9, TAS2R19, MFSD8, RRAGB, CEP290, ZNF449, NLK, NTAN1P2, CCAR1, XPOT, CCDC66, MON2, ZDHHC17, ZNF398, ZBED6, ATM, GEN1, ZNF195,
GK5, VWDE, IL17RB, RALGAPA1, METTL8, RP11-75A9.3, TMEM39A, NHLRC2, CCNB1IP1P1, INVS, SPIN2A, WAPL, CEP95, CPSF6, RLIM, TRIT1, TASOR2, MDN1, PMS2P3, SMARCE1P1, AHSA2P, ZNF770, PEX1, USP34, MTX3,
FAM76B, SLC25A27, ZNF84, USP45, ZNF767P, OTULIN, TOR1AIP2, NOC3L, SHTN1, PDE7A, CTC-422A18.2, SRSF2, CCNT1, MBD4, TOPBP1, ZNF33B, RP11-674I16.2, FAM185A, ICE1, CCDC144BP, RBM39, OR7E128P, AL356585.1, AL356585.2, MSL2,
CTAGE7P, DMXL1, ZNF572, HEATR5B, POLR1B, TFRC, ZNF202, ZNF780A, ZNF343, SRSF10, SLC10A5, SLF1, CLDN20, RP11-603K19.1, RP11-564D11.3, SCAI, ZFP62, SETX, RP3-408N23.4, UBN2, UBA5, AC026348.1, RIMKLB, METTL3, PPM1L
